Organism: Homo sapiens
Source: Harmonizome dataset GeneRIF Biological Term Annotations
Set type: biological term
Association: gene-biological term associations from literature-supported statements describing functions of genes
Measurement: association by literature curation

Genes (7):
- HLA-A (major histocompatibility complex, class I, A)
- HLA-B (major histocompatibility complex, class I, B)
- HLA-C (major histocompatibility complex, class I, C)
- HLA-DRB1 (major histocompatibility complex, class II, DR beta 1)
- KIR2DS1 (killer cell immunoglobulin like receptor, two Ig domains and short cytoplasmic tail 1)
- KIR2DS3 (killer cell immunoglobulin like receptor, two Ig domains and short cytoplasmic tail 3)
- KIR2DS5 (killer cell immunoglobulin like receptor, two Ig domains and short cytoplasmic tail 5)

Set: incompatibilities
